Organism: Homo sapiens
Source: Harmonizome dataset GO Biological Process Annotations
Set type: biological process
Association: gene-biological process associations from curated gene annotations
Measurement: association by literature curation

Genes (123):
- ACACA (acetyl-CoA carboxylase alpha)
- ACACB (acetyl-CoA carboxylase beta)
- ADAMTS8 (ADAM metallopeptidase with thrombospondin type 1 motif 8)
- ANKH (ANKH inorganic pyrophosphate transport regulator)
- ANO1 (anoctamin 1)
- ANO10 (anoctamin 10)
- ANO2 (anoctamin 2)
- ANO4 (anoctamin 4)
- ANO5 (anoctamin 5)
- ANO6 (anoctamin 6)
- ANO7 (anoctamin 7)
- ANO8 (anoctamin 8)
- ANO9 (anoctamin 9)
- APOL1 (apolipoprotein L1)
- AQP1 (aquaporin 1 (Colton blood group))
- BEST1 (bestrophin 1)
- BEST2 (bestrophin 2)
- BEST3 (bestrophin 3)
- BEST4 (bestrophin 4)
- BSND (barttin CLCNK type accessory subunit beta)
- CFTR (CF transmembrane conductance regulator)
- CLCA1 (chloride channel accessory 1)
- CLCA2 (chloride channel accessory 2)
- CLCA4 (chloride channel accessory 4)
- CLCC1 (chloride channel CLIC like 1)
- CLCN1 (chloride voltage-gated channel 1)
- CLCN2 (chloride voltage-gated channel 2)
- CLCN3 (Cl-/H+ antiporter 3)
- CLCN4 (Cl-/H+ antiporter 4)
- CLCN5 (Cl-/H+ antiporter 5)
- CLCN7 (Cl-/H+ antiporter 7)
- CLCNKA (chloride voltage-gated channel Ka)
- CLCNKB (chloride voltage-gated channel Kb)
- CLIC1 (CLIC family member 1)
- CLIC2 (CLIC family member 2)
- CLIC3 (CLIC family member 3)
- CLIC4 (CLIC family member 4)
- CLIC5 (CLIC family member 5)
- CLIC6 (CLIC family member 6)
- CPT1A (carnitine palmitoyltransferase 1A)
- CPT1B (carnitine palmitoyltransferase 1B)
- CPT2 (carnitine palmitoyltransferase 2)
- FXYD1 (FXYD domain containing ion transport regulator 1)
- FXYD3 (FXYD domain containing ion transport regulator 3)
- GABRA1 (gamma-aminobutyric acid type A receptor subunit alpha1)
- GABRA2 (gamma-aminobutyric acid type A receptor subunit alpha2)
- GABRA3 (gamma-aminobutyric acid type A receptor subunit alpha3)
- GABRA4 (gamma-aminobutyric acid type A receptor subunit alpha4)
- GABRA5 (gamma-aminobutyric acid type A receptor subunit alpha5)
- GABRA6 (gamma-aminobutyric acid type A receptor subunit alpha6)
- GABRB1 (gamma-aminobutyric acid type A receptor subunit beta1)
- GABRB2 (gamma-aminobutyric acid type A receptor subunit beta2)
- GABRB3 (gamma-aminobutyric acid type A receptor subunit beta3)
- GABRD (gamma-aminobutyric acid type A receptor subunit delta)
- GABRE (gamma-aminobutyric acid type A receptor subunit epsilon)
- GABRG1 (gamma-aminobutyric acid type A receptor subunit gamma1)
- GABRG2 (gamma-aminobutyric acid type A receptor subunit gamma2)
- GABRG3 (gamma-aminobutyric acid type A receptor subunit gamma3)
- GABRP (gamma-aminobutyric acid type A receptor subunit pi)
- GABRQ (gamma-aminobutyric acid type A receptor subunit theta)
- GABRR1 (gamma-aminobutyric acid type A receptor subunit rho1)
- GABRR2 (gamma-aminobutyric acid type A receptor subunit rho2)
- GABRR3 (gamma-aminobutyric acid type A receptor subunit rho3)
- GLRA1 (glycine receptor alpha 1)
- GLRA2 (glycine receptor alpha 2)
- GLRA3 (glycine receptor alpha 3)
- GLRA4 (glycine receptor alpha 4 (pseudogene))
- GLRB (glycine receptor beta)
- NMUR2 (neuromedin U receptor 2)
- PCYOX1 (prenylcysteine oxidase 1)
- PRKAA2 (protein kinase AMP-activated catalytic subunit alpha 2)
- PRKAB2 (protein kinase AMP-activated non-catalytic subunit beta 2)
- PRKAG2 (protein kinase AMP-activated non-catalytic subunit gamma 2)
- RHAG (Rh associated glycoprotein)
- RHBG (Rh family B glycoprotein)
- RHCE (Rh blood group CcEe antigens)
- RHCG (Rh family C glycoprotein)
- RHD (Rh blood group D antigen)
- SLC12A1 (solute carrier family 12 member 1)
- SLC12A2 (solute carrier family 12 member 2)
- SLC12A3 (solute carrier family 12 member 3)
- SLC12A4 (solute carrier family 12 member 4)
- SLC12A5 (solute carrier family 12 member 5)
- SLC12A6 (solute carrier family 12 member 6)
- SLC12A7 (solute carrier family 12 member 7)
- SLC12A9 (solute carrier family 12 member 9)
- SLC13A1 (solute carrier family 13 member 1)
- SLC17A1 (solute carrier family 17 member 1)
- SLC17A2 (solute carrier family 17 member 2)
- SLC17A3 (solute carrier family 17 member 3)
- SLC17A4 (solute carrier family 17 member 4)
- SLC17A7 (solute carrier family 17 member 7)
- SLC18A3 (solute carrier family 18 member A3)
- SLC1A4 (solute carrier family 1 member 4)
- SLC20A1 (solute carrier family 20 member 1)
- SLC20A2 (solute carrier family 20 member 2)
- SLC22A1 (solute carrier family 22 member 1)
- SLC22A16 (solute carrier family 22 member 16)
- SLC22A3 (solute carrier family 22 member 3)
- SLC22A4 (solute carrier family 22 member 4)
- SLC22A5 (solute carrier family 22 member 5)
- SLC25A20 (solute carrier family 25 member 20)
- SLC25A3 (solute carrier family 25 member 3)
- SLC26A1 (solute carrier family 26 member 1)
- SLC26A10P (solute carrier family 26 member 10, pseudogene)
- SLC26A11 (solute carrier family 26 member 11)
- SLC26A2 (solute carrier family 26 member 2)
- SLC26A3 (solute carrier family 26 member 3)
- SLC26A4 (solute carrier family 26 member 4)
- SLC26A5 (solute carrier family 26 member 5)
- SLC26A6 (solute carrier family 26 member 6)
- SLC26A7 (solute carrier family 26 member 7)
- SLC26A8 (solute carrier family 26 member 8)
- SLC26A9 (solute carrier family 26 member 9)
- SLC34A2 (solute carrier family 34 member 2)
- SLC34A3 (solute carrier family 34 member 3)
- SLC4A1 (solute carrier family 4 member 1 (Diego blood group))
- SLC4A2 (solute carrier family 4 member 2)
- SLC4A3 (solute carrier family 4 member 3)
- SLC6A3 (solute carrier family 6 member 3)
- TTYH1 (tweety family member 1)
- TTYH2 (tweety family member 2)
- TTYH3 (tweety family member 3)

Gene set: inorganic anion transmembrane transport
A process in which an inorganic anion is transported from one side of a membrane to the other by means of some agent such as a transporter or pore. (Gene Ontology, GO_0098661)
Link: http://amigo.geneontology.org/amigo/term/GO:0098661
